Organism: Mus musculus
Source: MSigDB 2026.2.Mm, GO biological process

Members (23):
- Atm (ataxia telangiectasia mutated)
- Cpsf2 (cleavage and polyadenylation specific factor 2)
- Cpsf3 (cleavage and polyadenylation specificity factor 3)
- Dcp2 (decapping mRNA 2)
- Exosc10 (exosome component 10)
- Exosc4 (exosome component 4)
- Fip1l1 (factor interacting with PAPOLA and CPSF1)
- Gm14010 (predicted gene 14010)
- Lsm1 (LSM1 homolog, mRNA degradation associated)
- Lsm10 (U7 snRNP-specific Sm-like protein LSM10)
- Lsm11 (U7 snRNP-specific Sm-like protein LSM11)
- Marveld3 (MARVEL (membrane-associating) domain containing 3)
- Mblac1 (metallo-beta-lactamase domain containing 1)
- Mtpap (mitochondrial poly(A) polymerase)
- Ncbp1 (nuclear cap binding protein subunit 1)
- Ncbp2 (nuclear cap binding protein subunit 2)
- Slbp (stem-loop binding protein)
- Ssb (small RNA binding exonuclease protection factor La)
- Tent2 (terminal nucleotidyltransferase 2)
- Tent4b (terminal nucleotidyltransferase 4B)
- Upf1 (UPF1 RNA helicase and ATPase)
- Xrn1 (5'-3' exoribonuclease 1)
- Zfp473 (zinc finger protein 473)

Set: GOBP_HISTONE_MRNA_METABOLIC_PROCESS
histone mRNA metabolic process
Exact source: GO:0008334
